DNA alkylation repair
Danio rerio, Gene Ontology annotations

The repair of alkylation damage in DNA, e.g. the removal of a non-physiological alkyl group from a nucleobase. This is usually mediated by DNA alkyltransferases.

Identifier: GO:0006307
Parent terms: is a DNA repair
Aspect: biological process
Evidence codes: IBA biological aspect of ancestor; IEA electronic annotation; ISS sequence or structural similarity

Genes annotated directly (4):
- alkbh2 (alkB homolog 2, alpha-ketoglutarate dependent dioxygenase): involved in, IBA; IEA
- ascc3 (activating signal cointegrator 1 complex subunit 3): involved in, ISS
- alkbh3 (alkB homolog 3, alpha-ketoglutarate dependent dioxygenase): involved in, IEA
- fto (FTO alpha-ketoglutarate dependent dioxygenase): involved in, IEA
